Organism: Aspergillus nidulans FGSC A4
Source: Gene Ontology annotations
Aspect: biological process
Evidence codes: IDA direct assay; IEA electronic annotation

Genes annotated directly (8):
- aglC: acts upstream of or within, IDA PMID:16844780 | involved in, IDA PMID:16844780
- manA: involved in, IDA PMID:16844780; IEA
- manC: acts upstream of or within, IDA PMID:16844780; IDA PMID:21867780 | involved in, IDA PMID:16844780; IEA
- manB: acts upstream of or within, IDA PMID:16844780 | involved in, IDA PMID:16844780; IEA
- mndB: involved in, IDA PMID:16844780
- manD: involved in, IEA
- aglD: acts upstream of or within, IDA PMID:16844780 | involved in, IDA PMID:16844780
- manF (protein manD): involved in, IEA

GO term: mannan catabolic process
The chemical reactions and pathways resulting in the breakdown of mannan, the main hemicellulose of soft (coniferous) wood, made up of D-mannose, D-glucose and D-galactose.
Identifier: GO:0046355
Synonyms: mannan breakdown; mannan catabolism; mannan degradation
Parent terms: is a mannan metabolic process; is a cell wall polysaccharide catabolic process
